glutamate-cysteine ligase activity
Gallus gallus, Gene Ontology annotations

Catalysis of the reaction: L-cysteine + L-glutamate + ATP = L-gamma-glutamyl-L-cysteine + ADP + 2 H+ + phosphate.

Identifier: GO:0004357
Parent terms: is a acid-amino acid ligase activity
Aspect: molecular function
Evidence codes: IBA biological aspect of ancestor; IEA electronic annotation

Genes annotated directly (2):
- GCLM (glutamate-cysteine ligase modifier subunit): contributes to, IEA
- GCLC (glutamate-cysteine ligase catalytic subunit): enables, IEA; IBA
